Organism: Sus scrofa
Source: Gene Ontology annotations
Aspect: molecular function
Evidence codes: IBA biological aspect of ancestor; IEA electronic annotation

Genes annotated directly (2):
- UBIAD1 (UbiA prenyltransferase domain containing 1): enables, IEA
- COQ2: enables, IEA; IBA

GO term: 4-hydroxybenzoate polyprenyltransferase activity
Catalysis of the reaction: 4-hydroxybenzoate + an all-trans-polyprenyl diphosphate = a 4-hydroxy-3-all-trans-polyprenylbenzoate + diphosphate.
Identifier: GO:0008412
Synonyms: 4-HB polyprenyltransferase activity; para-hydroxybenzoate transferase activity; para-hydroxybenzoate-polyprenyl diphosphate transferase activity; para-hydroxybenzoate:polyprenyltransferase activity; PHB polyprenyl diphosphate transferase activity
Parent terms: is a prenyltransferase activity
